Organism: Canis lupus familiaris
Source: Gene Ontology annotations
Aspect: cellular component
Evidence codes: IBA biological aspect of ancestor; IEA electronic annotation

Genes annotated directly (6):
- CASC3: part of, IEA; IBA
- PNN (pinin, desmosome associated protein): colocalizes with, IEA
- PYM1: part of, IBA; IEA
- RBM8A (RNA binding motif protein 8A): part of, IBA; IEA
- THRAP3 (thyroid hormone receptor associated protein 3): colocalizes with, IEA
- UPF2 (UPF2 regulator of nonsense mediated mRNA decay): part of, IBA; IEA

Genes annotated directly: part of, IEA (7):
A0A8I3N326, MAGOH, UPF1, EIF4A3, A0A8I3Q0S2, CCDC9, MAGOHB

GO term: exon-exon junction complex
A multi-subunit complex deposited by the spliceosome upstream of messenger RNA exon-exon junctions. The exon-exon junction complex provides a binding platform for factors involved in mRNA export and nonsense-mediated mRNA decay.
Identifier: GO:0035145
Synonyms: EJC; exon junction complex
Parent terms: is a nuclear protein-containing complex
Child terms with annotated genes: exon-exon junction subcomplex mago-y14 (4)
